pulmonary hypertension
Homo sapiens, Harmonizome dataset GAD Gene-Disease Associations

Increased VASCULAR RESISTANCE in the PULMONARY CIRCULATION, usually secondary to HEART DISEASES or LUNG DISEASES.. A syndrome with pathological changes in the pulmonary arteries and impaired PULMONARY CIRCULATION that can be the result of PULMONARY HYPERTENSION. Ayerza syndrome is characterized by slowly developing ASTHMA; BRONCHITIS; DYSPNEA; and CYANOSIS in association with POLYCYTHEMIA. (Experimental Factor Ontology, EFO_0001361)

Set type: disease
Association: gene-disease associations curated from genetic association studies
Measurement: genetic association by data aggregation from genome-wide association and other genetic association studies

Genes (2):
- NOS3 (nitric oxide synthase 3)
- BMPR2 (bone morphogenetic protein receptor type 2)
